Organism: Caenorhabditis elegans
Source: Alliance of Genome Resources disease annotations
Evidence codes: IEA electronic annotation

Associated genes (1):
- spc-1 (Spectrin alpha chain): implicated via orthology, IEA based on SPTAN1 (Hsa)

Disease: developmental and epileptic encephalopathy 5
A developmental and epileptic encephalopathy characterized by global developmental delay and onset in the first months of life of tonic seizures or infantile spasms that has material basis in heterozygous mutation in the SPTAN1 gene on chromosome 9q34.
Identifier: DOID:0080438
Synonyms: DEE5; early infantile epileptic encephalopathy 5; EIEE5
Parent terms: is a early infantile epileptic encephalopathy; is a autosomal dominant disease; is a developmental and epileptic encephalopathy
